Transcription factor: TBR1 (T-box brain transcription factor 1)
Species: Homo sapiens
Database: ChEA3 tissue library, upper GI
Content: genes co-expressed with the factor in samples of this tissue

Co-expressed genes (300):
C10orf67, AL136097.1, SLC25A16, CRYBB3, POTEB3, RP11-420H19.3, LRTM1, CFAP144P1, RPS20P24, AC012671.2, PPIAL4A, FCRL1, FAM153A, RP11-404O13.4, KLLN, RP3-347M6.1, RP13-93L13.2, RP11-241F15.10, RP11-154D6.2, RP11-306I1.1, PRAMEF14, SENP7, PLCH1, CCDC200, ZNF414,
RPS3AP46, CERT1, NABP1, RPS10P20, ESRRB, RPS4XP23, RP3-455H14.1, TNFRSF25, NKX3-1, BTG3P1, C19orf25, LRRC37A9P, OR2AH1P, ZSCAN18, RP11-179A10.2, RP11-217O12.1, PRCP, RP11-347C12.9, HMGB1P32, HTATSF1P1, HMGN1P14, KIAA0319L, GMFB, BAP1, SPMIP4,
RPL18AP3, WIPF3, SLITRK2, RP11-617J18.1, RP11-22C8.1, AC010677.5, CRB1, RP11-229P13.2, ZNF224, ZNF426, BROX, RP11-93H10.1, TTC39C, PRSS54, GPM6A, L2HGDH, NOG, RP11-484L7.1, RPSAP48, ARID3A, FAM238B, PPARA, ZNF26, SCIN, GTF2IP13,
ZNF83, SLC3A1, ZNF320, RP1L1, POTEH, SULT1A1, C16orf86, ZNF268, RP11-325O24.5, FOXP1, RP11-93O17.2, PCDHB1, ZNF557, AC006509.7, RIC8B, ZNF397, FAM124A, KLHL34, RP5-994D16.11, SYT14, BDKRB1, PPM1N, GDPGP1, HINFP, MNX1,
FADS3, NR6A1, TNFRSF13C, OSBPL6, EMX2, SHOX, HTRA4, OR4C50P, TRIM41, EYA1, HSPA8P17, MIA2, RDH11, MOG, CTD-2521M24.4, ZNF333, PLEKHA3, MIXL1, CCNI2, LMOD3, SLC2A4, PLCE1, TPH1, EIF3LP3, GPR32P1,
SSX9P, MGAT2P1, FAM120B, SLC30A7, MMAB, SLC13A5, MYOG, GSTM3, RNF215, WNT5B, SCYL3, AC098614.3, RPL23AP26, TRIM72, NTNG1, CACNA1A, ZNF714, HS3ST1, NF1P6, GVINP2, POU2F3, ELF2, RP1-34L19.1, PRRG3, MTDH,
LRRC37A7P, MRPS18BP2, ZNF70, EID2, ARHGAP30, HS3ST3B1, BMPR1B, HEPACAM, RP11-24B13.2, RP3-455J7.3, RP11-290O12.1, BICC1, THUMPD1P1, MTO1, PCDHGA10, THAP1, LARS1, RP1-321E8.4, CACNA2D3, TMC2, NXNL2, SINHCAFP3, BTBD7P1, TRABD2A, TNNT3,
PLD5, SOCS2, RPL13AP, ZSWIM1, ADH4, ANKRD1, SPATA17, FBXO33, NDUFS5P5, ORC6, MSR1, AP000275.65, OR52N4, SLC60A2P1, KLHL30, XXBAC-BPGBPG34I8.2, RGS16, LCMT2, APOBEC3D, GCNT4, LMO3, FAM185BP, ME2, OR9Q1, LINC02898,
PAX5, RP11-401E5.2, RP11-115A15.4, NLRP9P1, BCORL1, SPATA4, EYA3, SEC63P2, ZNF100, SFI1, GRIN2A, USP8, CNR2, VN1R8P, IVD, USF1, FADS6, DMWD, CALM1P2, RNF6P1, ABHD18, ZCRB1, SENP5, COMP, RP11-77P16.1,
XKR3, ADAM17, DCD, ACTR6, ZNF541, TMEM106B, CTD-2224J9.8, DSCR8, EIF3KP3, ATP6AP1, ZNHIT1P1, SRGAP1, C2CD2L, RBFOX3, C11orf98, SDC3, LPAR3, SLX4IP, PTEN, RP11-609L23.2, CTD-2299E8.1, PCDHA5, CNOT6L, MSX1, CARD8,
TSC22D2, WSB1, EML6, IGBP1P4, RP5-928E24.4, PLA2G4C, C10orf143, VTI1A, PLA2G12A, OR8B7P, USP27X, TTC19, SLC24A2, MED15P7, TMEM161A, APRT, RSKR, CTD-2062F14.2, IMMP1LP3, RP11-696N14.3, PCDHGB9P, RPS26P56, RP11-561N12.2, RP11-694O4.1, RP6-43L17.1,
SSX14P, RP11-435O11.5, AC073465.1, RPSAP67, TPK1, GNAI2P2, RP11-64C12.7, RP11-137F15.1, AC000367.1, HES1, HNRNPKP5, UGT2B11, TTC39B, ERBB3, CHCT1, AC025750.7, LLNLF-187D8.1, PGBD4, AC109486.1, KRT18P16, RP11-486M3.2, ASB3, CFAP74, MLLT3, TMEM89
